histidine ammonia-lyase activity
Xenopus tropicalis, Gene Ontology annotations

Catalysis of the reaction: L-histidine = trans-urocanate + NH4+.

Identifier: GO:0004397
Parent terms: is a ammonia-lyase activity
Aspect: molecular function
Evidence codes: IBA biological aspect of ancestor; IEA electronic annotation

Genes annotated directly (2):
- hal (histidine ammonia-lyase, gene 1): enables, IEA
- hal.2 (histidine ammonia-lyase, gene 2): enables, IEA; IBA
